microRNA set: Binding and Uptake of Ligands by Scavenger Receptors
Species: Homo sapiens
Database: miEAA, miRPathDB Reactome mature

microRNAs (10):
- hsa-miR-767-5p
- hsa-miR-3619-3p
- hsa-miR-29a-3p
- hsa-miR-29c-3p
- hsa-miR-5091
- hsa-miR-152-3p
- hsa-miR-5739
- hsa-miR-29b-3p
- hsa-miR-6732-5p
- hsa-miR-433-3p
